# chromatin lock complex

Organism: Homo sapiens
Source: Gene Ontology annotations
Aspect: cellular component
Evidence codes: IPI physical interaction

A chromatin silencing complex that binds and bridges separate nucleosomal histones resulting in heterochromatin assembly and chromatin looping.

Genes annotated directly (3):
- L3MBTL1 (L3MBTL histone methyl-lysine binding protein 1): part of, IPI PMID:17540172
- CBX3 (chromobox 3): part of, IPI PMID:17540172
- RB1 (RB transcriptional corepressor 1): part of, IPI PMID:17540172

Identifier: GO:0061793
Parent terms: is a chromatin silencing complex
